Gene set: EctodysplasinR -> LEF1 Signaling
Species: Homo sapiens
Database: Enrichr library Elsevier Pathway Collection
Set type: genes taking part in a curated pathway
Resource: http://www.transgene.ru/disease-pathways/

Genes (10):
EDA, EDA2R, EDAR, EDARADD, HIPK2, LEF1, MAP3K7, NLK, TRAF2, TRAF6
